Organism: Caenorhabditis elegans
Source: Alliance of Genome Resources curated wild-type expression

Genes expressed here (2):
- lon-3 (Cuticle collagen lon-3): (Nematoda Life Stage, in situ reporter) PMID:12019225
- elt-1 (GATA-type domain-containing protein;Transcription factor elt-1): (L2 larva Ce, RNA in situ) PMID:29108019

Structure: H2L.a
post-embryonic cell of pedigree H2L.a
Identifier: WBbt:0007152
Parent terms: is a post-embryonic cell
